# cellular response to starvation (GO:0009267)

Organism: Danio rerio
Source: FishEnrichr library GO Biological Process 2018
Set type: genes annotated to a Gene Ontology biological process

Genes (39):
- atg14 (autophagy related 14)
- atg5 (ATG5 autophagy related 5 homolog (S. cerevisiae))
- atg7 (ATG7 autophagy related 7 homolog (S. cerevisiae))
- becn1 (beclin 1, autophagy related)
- cpeb4a (cytoplasmic polyadenylation element binding protein 4a)
- dap (death associated protein)
- dap1b
- depdc5 (DEP domain containing 5, GATOR1 subcomplex subunit)
- gabarapa (GABA type A receptor-associated protein a)
- gabarapb (GABA type A receptor-associated protein b)
- gabarapl2 (GABA type A receptor-associated protein like 2)
- impact (impact RWD domain protein)
- map1lc3a (microtubule-associated protein 1 light chain 3 alpha)
- map1lc3b (microtubule-associated protein 1 light chain 3 beta)
- map1lc3c (microtubule-associated protein 1 light chain 3 gamma)
- map1lc3cl (microtubule-associated protein 1 light chain 3 gamma, like)
- nim1ka (NIM1 serine/threonine protein kinase a)
- nprl2 (NPR2 like, GATOR1 complex subunit)
- nprl3 (NPR3-like, GATOR1 complex subunit)
- nuak2 (NUAK family, SNF1-like kinase, 2)
- nupr1b (nuclear protein 1b)
- plekhf1 (pleckstrin homology and FYVE domain containing 1)
- plekhf2 (pleckstrin homology and FYVE domain containing 2)
- prkaa1 (protein kinase, AMP-activated, alpha 1 catalytic subunit)
- rnf152 (ring finger protein 152)
- rptor (regulatory associated protein of MTOR, complex 1)
- rraga (Ras-related GTP binding A)
- rragca (Ras-related GTP binding Ca)
- rragcb (Ras-related GTP binding Cb)
- rragd (ras-related GTP binding D)
- rrp8 (ribosomal RNA processing 8)
- samtor (S-adenosylmethionine sensor upstream of mTORC1)
- si:ch211-125a15
- si:ch211-22d5
- sik1 (salt-inducible kinase 1)
- sik2a (salt-inducible kinase 2a)
- sik2b (salt-inducible kinase 2b)
- wrn (WRN RecQ like helicase)
- zgc:92606 (zgc:92606)
